# GTF2B (general transcription factor IIB)

Organism: Homo sapiens
Source: ChEA3 tissue library, circulatory
Content: genes co-expressed with the factor in samples of this tissue

Co-expressed genes (300):
EMC4 WASHC2EP NDUFA6 SLIRP RP11-283C24.2 RPL6P27 H3-3B COXFA4L3 RP11-435P24.2 HCST PBX4 BATF DIRAS2 RPS27 POLR2K CCL5 SDAD1P1 CD52 RP11-434J24.2 EREG NDUFA12 SNRPFP1 CD2 ICOS RPL3P4
FOSB GZMH RP11-543P15.1 AC007383.6 RP11-75L1.2 CTD-2027G2.1 CD8A TMEM208 SELENOK CD58 IL23A SH2D2A GZMB PA2G4P4 RP11-325O24.5 RP11-208P4.1 RP11-486A14.1 GLRX2 AC002075.4 CD247 CTB-63M22.1 CST7 RP11-389O22.4 ANKRD39 RPL12P47
RP11-175B9.3 MGC2752 TMEM60 BCAS2 AL645728.1 P2RY10 AL691477.1 CDKN2AIP RNF113A GPR183 CXCR6 AC079922.2 AC092933.4 NKG7 AC090602.2 CCL4L2 COMMD6 AC093826.1 PTPN22 CALM1P2 RP11-345J4.6 RPL36AL RP3-423B22.5 IL1RN ARL4C
RP11-115A15.2 RP11-397E7.2 ICAM4 RP11-325E5.4 RP11-449H3.3 PILRA CWC25 RPL34P6 AP000936.1 RP11-553E24.1 FTH1P10 ELOCP2 AC007881.4 COX7A2P2 RP11-34P1.2 RPS7P6 NCF1C CREM AC093106.6 CD96 COX17P1 RP11-360D2.2 CD48 RP11-67P15.1 RP11-6C10.1
NDUFB2 UQCC4 ING2 NBPF17P RP11-332E4.1 AC079741.2 GADD45G ZNF157 AC098614.1 RP11-1079K10.1 ST20 SUN3 RPS15AP17 AC145141.1 CHURC1-FNTB DBIP1 RP1-232L24.1 BIK RPL23AP89 WNT10A RPL7P60 MBIP CALM1P1 FTLP14 UGT2B4
RPS27P25 RP5-1056L3.3 RP5-1052M9.1 RP11-346C16.4 RPL11P5 SAP18P2 RP11-405L18.4 CTC-340A15.1 DTHD1 EXD1 ELOCP29 RP11-402L1.12 RPS27P14 FBXW10 RP11-126M14.1 TRBC1 RAMAC AC093142.2 TMPRSS7 FTH1P11 RPL17P2 RP11-269C4.1 TSSC2 RP11-157G21.2 AC073610.5
AC019129.1 CCL4 RP11-20O24.1 APOBEC3G RUNX3 AP000687.1 RPS20P24 RPL32P28 KRT10 MED31 RPL34P1 STAT4 CTD-2218G20.1 RP11-445N18.3 AC009517.2 RPL5P28 ZSCAN10 MTHFS H3-5 GZMK MTND3P25 AC079354.6 RP11-546B8.3 KRT8P30 AC004953.1
RPL23AP69 RP11-543B16.1 ELOBP1 RFESD RPS20P21 RPS20P10 COX6A1 RPS23P8 PTMAP8 FASLG TPRG1 AC013404.1 GPR132 RPL37P15 CALM2 RP11-377K22.2 RP3-507I15.1 FANCD2OS RP11-416H1.1 TREM2 ZNF350 RP11-402P6.3 RP11-402P6.4 RP11-1042B17.1 CYCSP35
DUSP2 LCK RGS2 EIF4A1P13 PTPRCAP TPSB2 RP5-1106E3.1 RP11-347C18.1 RP11-25I15.1 NPM1P27 RP11-415I12.1 RPS20P1 WFDC8 RP5-837I24.5 RP1-249H1.3 PIK3R6 RPL21P7 RPL37P25 CCDC174 FAUP2 RPL21P43 ELOCP33 AL049758.2 IL10 UBBP1
PHOSPHO2 LINC03040 GPR84 CTD-3193K9.1 CTD-2186M15.1 RP11-53I6.1 CTB-2L9.1 RPL23AP72 RP11-10F11.4 ATG3 CDH18 NBPF2P AP001052.1 FAM178B CXCL8 MRPL50 NEU4 COX5B ATP5MKP1 IGHVII-44-3 RPL37AP8 RPL23AP73 RP11-216N21.2 RBM34 COXFA4P2
ATP5IF1 NBPF19 AL355480.4 TMEM50A GJB2 AC009413.2 GZMA GTF3C6 SELENOS EXOSC1 ODCP HCAR2 RPS27P23 ASZ1 ZEB2P1 RP11-79E3.1 RP11-388B24.4 RPS20P2 RP11-289K10.1 HSPA6 RPL23AP19 RPL23AP38 CH17-8C20.5 RP11-351E7.2 RP11-435F13.2
RPS27P22 AC006978.6 YPEL5 RPL34P31 AL928654.7 HLA-DRA RP11-953B20.2 ATP1B4 RP11-291H24.1 SHCBP1L RPS3P1 RP11-134F2.8 CTB-47B8.1 TOMM5 AC007347.1 WASHC3 SEC14L4 SEC62 CIR1P1 CD8B RP11-142L4.2 CTD-3214H19.12 RP4-654H19.2 PSMA6P2 RPL31P50
